Organism: Xenopus laevis
Source: Gene Ontology annotations
Aspect: molecular function
Evidence codes: IEA electronic annotation

Genes annotated directly (1):
- pecr.S: enables, IEA

GO term: trans-2-enoyl-CoA reductase (NADPH) activity
Catalysis of the reaction: acyl-CoA + NADP+ = trans-2,3-dehydroacyl-CoA + NADPH + H+.
Identifier: GO:0019166
Parent terms: is a oxidoreductase activity, acting on the CH-CH group of donors, NAD or NADP as acceptor
